Organism: Xenopus laevis
Source: Gene Ontology annotations
Aspect: biological process
Evidence codes: IEA electronic annotation; IMP mutant phenotype; ISS sequence or structural similarity

Genes annotated directly (5):
- irx1.L (iroquois homeobox 1 L homeolog): acts upstream of or within, IMP PMID:15242793
- irx1.S (iroquois homeobox 1 S homeolog): acts upstream of or within, ISS
- sall1.S (spalt-like transcription factor 1 S homeolog): acts upstream of or within, IEA
- sall3.L (spalt-like transcription factor 3 L homeolog): acts upstream of or within, IEA
- sall3.S (spalt-like transcription factor 3 S homeolog): acts upstream of or within, IEA

Further genes annotated to more specific terms (22):
- ascl1.L (achaete-scute family bHLH transcription factor 1 L homeolog)
- foxh1.L (forkhead box H1 L homeolog)
- foxi1.L (forkhead box I1 L homeolog)
- fzd3.L (frizzled class receptor 3 L homeolog)
- isl1.S (ISL LIM homeobox 1 S homeolog)
- isl2.L (ISL LIM homeobox 2 L homeolog)
- isl2.S (ISL LIM homeobox 2 S homeolog)
- meis1.S (Meis homeobox 1 S homeolog)
- mnx1.L (motor neuron and pancreas homeobox 1 L homeolog)
- mnx1.S (motor neuron and pancreas homeobox 1 S homeolog)
- olig2.L (oligodendrocyte lineage transcription factor 2 L homeolog)
- pbx1.S (pre-B-cell leukemia homeobox 1 S homeolog)
- pnhd.L (pinhead L homeolog)
- snai1.S (snail family zinc finger 1 S homeolog)
- snai2.L (snail family transcriptional repressor 2 L homeolog)
- snai2.S (snail family transcriptional repressor 2 S homeolog)
- sox17a.L (SRY-box 17 alpha L homeolog)
- ventx2.2.L (VENT homeobox 2, gene 2 L homeolog)
- ventx2.2.S (VENT homeobox 2, gene 2 S homeolog)
- ventx2.L (VENT homeobox 2 gene 1 L homeolog)
- ventx2.S (VENT homeobox 2 gene 1 S homeolog)
- wnt1.L (Wnt family member 1 L homeolog)

GO term: cell fate specification
The cellular developmental process involved in cell fate commitment in which the cell is designated to follow a developmental path, unless they receive extrinsic cues that direct an alternative fate.
Identifier: GO:0001708
Parent terms: is a cellular developmental process; part of cell fate commitment
Child terms with annotated genes: endodermal cell fate specification (1); mesodermal cell fate specification (2); epidermal cell fate specification (1); glial cell fate specification (1); neuron fate specification (10); stem cell fate specification (9)
